# PTPRJ

Organism: Homo sapiens
Source: miEAA, NPInter mature

microRNAs (32):
hsa-miR-1286, hsa-miR-30a-3p, hsa-miR-214-3p, hsa-miR-1305, hsa-miR-761, hsa-miR-629-3p, hsa-miR-1185-5p, hsa-miR-548d-3p, hsa-miR-362-3p, hsa-miR-1470, hsa-miR-31-5p, hsa-miR-589-3p, hsa-miR-329-3p, hsa-miR-3153, hsa-miR-548o-3p, hsa-miR-27b-3p, hsa-miR-4317, hsa-miR-205-3p, hsa-miR-205-5p, hsa-miR-597-5p, hsa-miR-30e-3p, hsa-miR-124-3p, hsa-miR-92a-1-5p, hsa-miR-521, hsa-miR-1323,
hsa-miR-620, hsa-miR-30d-3p, hsa-miR-424-3p, hsa-miR-888-3p, hsa-miR-27a-3p, hsa-miR-425-3p, hsa-miR-1253
